Structure: liver (part 8 of 12)
Species: Mus musculus
Database: Alliance of Genome Resources curated wild-type expression
Identifier: EMAPA:16846
Parent terms: is a organ; part of liver and biliary system
Child terms with annotated genes: hepatic duct intrahepatic part (1); liver parenchyma (84); liver lobe (445); liver vasculature (43); biliary ductule (1)
Aspect: anatomical structure

Genes expressed here, continued:
- Myh14: (TS28, RT-PCR) PMID:14594953; (TS28, RT-PCR) PMID:19240025; 1 more
- Myh6: (TS28, northern) PMID:8077211; (TS23, northern) PMID:8077211
- Myh9 (myosin, heavy polypeptide 9, non-muscle): (TS28, western) PMID:14594953
- Myl2: (TS28, western) PMID:8207020
- Myl4: (TS28, RT-PCR)
- Myl6: (TS28, RT-PCR)
- Myl7: (TS28, RT-PCR) PMID:8207020
- Myl9: (TS23, RNA in situ) PMID:21267068
- Mylip: (TS28, knock-in reporter) PMID:24194600; (TS22, RNA in situ) PMID:14681479
- Mylk: (TS23, western) PMID:7493932; (TS27, western) PMID:7493932; 2 more
- Mylk3: (TS23, RNA in situ) PMID:21267068
- Myo10: (TS28, northern) PMID:10799329
- Myo15a: (TS28, RT-PCR) PMID:9603735
- Myo1f: (TS28, RT-PCR) PMID:15112104
- Myo5c: (TS22, RT-PCR) PMID:25857663
- Myo7a (myosin VIIA): (TS20, RNA in situ) PMID:9278160; (TS17, immunohistochemistry) PMID:9278160; 17 more
- Myocd: (TS26, RT-PCR) PMID:15331365
- Myod1: (TS21, RNase protection) PMID:1989904
- Myog: (TS19, RNA in situ) PMID:15520282; (TS23, RT-PCR) PMID:10559491; 3 more
- Myom1: (TS23, RNA in situ) PMID:21267068; (TS22, RNA in situ) PMID:14681479
- Myoparr: (TS22, RT-PCR) PMID:30622218
- Myorg (myogenesis regulating glycosidase (putative)): (TS28, knock-in reporter) PMID:24194600
- Myot: (TS21, immunohistochemistry) PMID:11335118; (TS18, RNA in situ) PMID:11335118; 1 more
- Myoz2: (TS28, northern) PMID:11114196
- Mypn: (TS28, RT-PCR) PMID:21441919
- Mypop: (TS28, RT-PCR) PMID:15615774
- Naa10: (TS28, RT-PCR) PMID:34355692
- Naa12 (N(alpha)-acetyltransferase 12, NatA catalytic subunit): (TS28, RT-PCR) PMID:34355692
- Naa15: (TS28, RT-PCR) PMID:34355692; (TS28, northern) PMID:11297529
- Naa80: (TS28, RT-PCR) PMID:18772348
- Nabp1: (TS28, RT-PCR) PMID:23459151
- Nabp2: (TS28, RT-PCR) PMID:23459151
- Naca: (TS24, RT-PCR) PMID:25313962; (TS28, RT-PCR) PMID:25313962
- Nadsyn1: (TS22, RNA in situ) PMID:14681479
- Nagk: (TS28, northern) PMID:10824116
- Naip1: (TS19, RNA in situ) PMID:11930148; (TS28, RT-PCR); 1 more
- Naip2: (TS28, RT-PCR) PMID:11030753
- Naip3: (TS28, RT-PCR) PMID:11030753
- Naip4: (TS28, RT-PCR) PMID:11030753
- Naip5: (TS28, RT-PCR) PMID:11030753
- Naip6: (TS28, RT-PCR) PMID:11030753
- Nampt: (TS28, knock-in reporter) PMID:24194600
- Nanog: (TS28, RT-PCR) PMID:15108323
- Nanp: (TS22, RNA in situ) PMID:14681479
- Nap1l1: (TS28, RT-PCR) PMID:24648372
- Nap1l4: (TS23, RT-PCR) PMID:9618174
- Nap1l5: (TS22, RT-PCR) PMID:20168089
- Napb: (TS24, RNA in situ) PMID:15226823
- Naprt: (TS22, RNA in situ) PMID:14681479
- Nars1: (TS22, RNA in situ) PMID:14681479
- Nat1: (TS28, RT-PCR) PMID:9929513
- Nat10: (TS23, RNA in situ) PMID:21267068
- Nat2: (TS28, western) PMID:15872051; (TS28, western) PMID:12815365; 2 more
- Nat8f2: (TS28, knock-in reporter) PMID:24194600
- Nav2: (TS28, RT-PCR) PMID:15158073
- Nav3: (TS24, RNA in situ) PMID:15226823
- Nbas: (TS24, immunohistochemistry) PMID:29929043; (TS24, RT-PCR) PMID:26025256
- Nbea: (TS28, RT-PCR) PMID:15071111
- Nbn: (TS17, RNA in situ) PMID:10915761; (TS28, northern) PMID:10640816; 3 more
- Nbr1 (NBR1, autophagy cargo receptor): (TS28, knock-in reporter) PMID:24194600
- Ncald: (TS28, knock-in reporter) PMID:24194600
- Ncam1: (TS28, northern) PMID:9499389
- Ncam2: (TS28, RT-PCR) PMID:12466854
- Ncapg: (TS23, RNA in situ) PMID:21267068
- Ncapg2: (TS23, RNA in situ) PMID:14729962; (TS20, RNA in situ) PMID:14729962
- Ncf1: (TS24, RT-PCR) PMID:10447107; (TS26, immunohistochemistry) PMID:10447107; 4 more
- Ncf2: (TS26, immunohistochemistry) PMID:10447107; (TS22, RT-PCR) PMID:10447107; 2 more
- Ncf4: (TS26, immunohistochemistry) PMID:10447107
- Nck1: (TS28, western) PMID:12808099; (TS28, northern) PMID:9737977
- Nck2: (TS28, western) PMID:12808099; (TS28, northern) PMID:9737977
- Nckap1: (TS28, RT-PCR) PMID:19015308
- Nckap1l: (TS28, RT-PCR) PMID:19015308
- Ncoa1: (TS28, RT-PCR) PMID:19737349; (TS28, RT-PCR) PMID:22982455; 6 more
- Ncoa2: (TS27, RT-PCR) PMID:19737349; (TS24, RT-PCR) PMID:19737349; 5 more
- Ncoa3: (TS24, RT-PCR) PMID:19737349; (TS26, RT-PCR) PMID:19737349; 4 more
- Ncoa4: (TS24, immunohistochemistry) PMID:20354146; (TS28, RT-PCR) PMID:20354146; 13 more
- Ncoa6: (TS28, RT-PCR) PMID:22982455; (TS27, RNA in situ) PMID:10681503; 1 more
- Ncoa7: (TS28, RT-PCR) PMID:26668325
- Ncor1: (TS20, RT-PCR) PMID:19737349; (TS22, RNA in situ) PMID:11030619; 5 more
- Ncor2: (TS22, RT-PCR) PMID:19737349; (TS24, RT-PCR) PMID:19737349; 7 more
- Nde1: (TS26, northern) PMID:11163258; (TS28, northern) PMID:11163258
- Ndel1: (TS22, RNA in situ) PMID:14681479; (TS25, western) PMID:22114287
- Ndn: (TS22, RNA in situ) PMID:14681479; (TS28, western) PMID:10965153; 1 more
- Ndrg1: (TS17, RNA in situ) PMID:10581191; (TS22, RNA in situ) PMID:10581191; 1 more
- Ndrg2 (N-myc downstream regulated gene 2): (TS28, western) PMID:16520977; (TS22, immunohistochemistry) PMID:16520977; 6 more
- Ndst1: (TS26, northern) PMID:10852901; (TS28, RT-PCR) PMID:11087757
- Ndst2: (TS28, RT-PCR) PMID:11087757
- Ndst4: (TS28, RT-PCR) PMID:11087757
- Ndufa1: (TS22, RNA in situ) PMID:14681479
- Ndufa10: (TS22, RNA in situ) PMID:14681479
- Ndufa12: (TS22, RNA in situ) PMID:14681479
- Ndufa13: (TS22, RNA in situ) PMID:14681479
- Ndufa2 (NADH:ubiquinone oxidoreductase subunit A2): (TS22, RNA in situ) PMID:14681479
- Ndufa5: (TS22, RNA in situ) PMID:14681479
- Ndufa6: (TS22, RNA in situ) PMID:14681479
- Ndufa7: (TS28, RT-PCR) PMID:15112104
- Ndufa8: (TS22, RNA in situ) PMID:14681479
- Ndufa9: (TS27, western) PMID:11583975; (TS26, western) PMID:28188211; 3 more
- Ndufab1: (TS22, RNA in situ) PMID:14681479
- Ndufb10: (TS22, RNA in situ) PMID:14681479
- Ndufb11: (TS28, northern) PMID:16962385
- Ndufb3: (TS22, RNA in situ) PMID:14681479
- Ndufb7: (TS22, RNA in situ) PMID:14681479
- Ndufb8: (TS28, western) PMID:26004228; (TS25, RT-PCR) PMID:37545422; 4 more
- Ndufb9: (TS22, RNA in situ) PMID:14681479
- Ndufs1: (TS23, RNA in situ) PMID:21267068; (TS22, RNA in situ) PMID:14681479
- Ndufs2: (TS22, RNA in situ) PMID:14681479
- Ndufs3: (TS22, RNA in situ) PMID:14681479; (TS23, RNA in situ) PMID:21267068
- Ndufs5: (TS22, RNA in situ) PMID:14681479
- Ndufs7: (TS22, RNA in situ) PMID:14681479
- Ndufv1 (NADH:ubiquinone oxidoreductase core subunit V1): (TS28, knock-in reporter) PMID:24194600; (TS22, RNA in situ) PMID:14681479; 1 more
- Ndufv3: (TS28, RT-PCR) PMID:12466854; (TS22, RNA in situ) PMID:12466854
- Neat1: (TS28, RT-PCR) PMID:21444682; (TS28, RT-PCR) PMID:28335007; 3 more
- Nedd1: (TS28, northern) PMID:8157664
- Nedd4: (TS22, RT-PCR) PMID:19164599; (TS28, RT-PCR) PMID:19164599; 1 more
- Nefh: (TS28, RT-PCR)
- Nefl: (TS28, RT-PCR)
- Negr1: (TS22, RNA in situ) PMID:14681479
- Neil3 (nei like 3 (E. coli)): (TS28, RT-PCR) PMID:19170771
- Nek1: (TS28, western) PMID:25030234
- Nek6: (TS22, RNA in situ) PMID:14681479
- Nek7: (TS22, RNA in situ) PMID:14681479; (TS28, knock-in reporter) PMID:24194600
- Nelfa: (TS28, northern) PMID:10409432
- Nemf: (TS28, knock-in reporter) PMID:24194600
- Neo1: (TS28, northern) PMID:9264410; (TS28, RT-PCR) PMID:9264410
- Nepn: (TS28, RT-PCR) PMID:16990280; (TS28, RT-PCR) PMID:31861348
- Neu4: (TS28, RT-PCR) PMID:19506080
- Neurl1a: (TS28, RT-PCR) PMID:11997106
- Neurl1b: (TS28, northern) PMID:17003037
- Neurog3: (TS25, RT-PCR) PMID:12702762; (TS22, RNA in situ) PMID:14681479
- Nf1: (TS28, northern) PMID:8314000; (TS22, immunohistochemistry) PMID:8314000; 5 more
- Nf2: (TS20, RNA in situ) PMID:8930405; (TS21, immunohistochemistry) PMID:8930405; 4 more
- Nfat5: (TS25, immunohistochemistry) PMID:11934689; (TS20, immunohistochemistry) PMID:11934689
- Nfatc1: (TS28, northern) PMID:9388475
- Nfatc3 (nuclear factor of activated T cells, cytoplasmic, calcineurin dependent 3): (TS28, RT-PCR) PMID:15537664
- Nfe2: (TS19, RT-PCR) PMID:9811459; (TS24, northern) PMID:7706310; 8 more
- Nfe2l1: (TS21, RT-PCR) PMID:11025215; (TS28, western) PMID:26222436; 3 more
- Nfe2l2: (TS23, RNA in situ) PMID:8943040; (TS21, northern) PMID:7726861; 3 more
- Nfia: (TS28, northern) PMID:9056636; (TS19, RNA in situ) PMID:9056636
- Nfib: (TS19, RNA in situ) PMID:9056636; (TS28, northern) PMID:9056636
- Nfic: (TS19, RNA in situ) PMID:9056636; (TS28, northern) PMID:9056636
- Nfil3: (TS28, RT-PCR) PMID:19995955; (TS28, knock-in reporter) PMID:24194600
- Nfix: (TS19, RNA in situ) PMID:9056636; (TS22, RT-PCR) PMID:18369441; 1 more
- Nfkb1: (TS25, RT-PCR) PMID:8138038; (TS23, RT-PCR) PMID:8138038; 5 more
- Nfkbia: (TS27, western) PMID:10702415; (TS26, western) PMID:10702415; 10 more
- Nfkbib: (TS21, western) PMID:15923614; (TS21, western) PMID:10702415; 9 more
- Nfrkb: (TS22, RNA in situ) PMID:14681479
- Nfs1: (TS22, RNA in situ) PMID:14681479
- Nfu1: (TS28, northern) PMID:12915448
- Nfx1: (TS28, RT-PCR) PMID:12047746
- Nfya: (TS28, western) PMID:8157699
- Ngef: (TS28, RT-PCR) PMID:31202927; (TS28, northern) PMID:12799088; 1 more
- Ngf: (TS28, RT-PCR)
- Ngfr: (TS25, immunohistochemistry) PMID:22298767; (TS19, RT-PCR) PMID:18087045; 1 more
- Ngp: (TS26, northern) PMID:9611252
- Ngrn: (TS28, northern) PMID:11118320
- Nherf1: (TS23, RNA in situ) PMID:21267068
- Nhlh1 (nescient helix loop helix 1): (TS24, RNA in situ) PMID:15226823
- Nhs: (TS27, western) PMID:16357105
- Nhsl1: (TS28, knock-in reporter) PMID:24194600
- Nid1: (TS28, northern) PMID:12243745; (TS20, northern) PMID:12243745; 3 more
- Nid2: (TS22, RNA in situ) PMID:12243745; (TS20, northern) PMID:12243745; 2 more
- Nif3l1: (TS28, northern) PMID:11124544
- Nin: (TS28, knock-in reporter) PMID:24194600
- Nip7: (TS23, RNA in situ) PMID:21267068
- Nipal3: (TS28, northern) PMID:19738379
- Nipsnap1: (TS23, RNA in situ) PMID:21267068
- Nisch: (TS28, knock-in reporter) PMID:24194600; (TS28, northern) PMID:11121431
- Nit1 (nitrilase 1): (TS28, western) PMID:16864578; (TS21, immunohistochemistry) PMID:16864578; 1 more
- Nkd1: (TS28, northern) PMID:11274398; (TS28, northern) PMID:15546883
- Nkx2-1 (NK2 homeobox 1): (TS20, RT-PCR) PMID:24939938; (TS28, RT-PCR) PMID:24939938
- Nkx2-3: (TS19, RNA in situ) PMID:20059953
- Nkx2-4: (TS22, RNA in situ) PMID:14681479
- Nkx2-5: (TS23, RNA in situ) PMID:21267068; (TS28, RT-PCR) PMID:17261658; 2 more
- Nkx2-9: (TS28, RT-PCR) PMID:9545546
- Nle1: (TS28, RT-PCR) PMID:12383505; (TS28, northern) PMID:16611995
- Nlk: (TS28, northern) PMID:9448268
- Nlrc5: (TS28, RT-PCR) PMID:30733279
- Nlrp4a: (TS27, RT-PCR) PMID:17567914
- Nlrp4f (NLR family, pyrin domain containing 4F): (TS28, RT-PCR) PMID:31575650
- Nme1: (TS22, knock-in reporter) PMID:12848338; (TS28, northern) PMID:10452942; 4 more
- Nme2: (TS22, RNA in situ) PMID:14681479; (TS28, northern) PMID:10452942; 2 more
- Nme3: (TS28, northern) PMID:12383506
- Nme4 (NME/NM23 nucleoside diphosphate kinase 4): (TS28, RT-PCR) PMID:24587121; (TS28, western) PMID:24587121; 1 more
- Nme6 (NME/NM23 nucleoside diphosphate kinase 6): (TS22, RNA in situ) PMID:14681479
- Nme7: (TS22, RNA in situ) PMID:14681479
- Nmnat1: (TS26, RT-PCR) PMID:23082226
- Nmnat2: (TS26, RT-PCR) PMID:23082226
- Nmnat3: (TS26, RT-PCR) PMID:23082226; (TS22, RNA in situ) PMID:14681479
- Nmt1: (TS28, northern) PMID:15753093; (TS21, knock-in reporter) PMID:15753093; 2 more
- Nmt2: (TS28, northern) PMID:15753093; (TS21, RNA in situ) PMID:15753093
- Nnat: (TS28, northern) PMID:7556909; (TS22, RT-PCR) PMID:20168089
- Nnt: (TS22, RNA in situ) PMID:14681479
- Noa1: (TS20, RNA in situ) PMID:16380119; (TS28, northern) PMID:16380119
- Nobox: (TS28, northern) PMID:8855241
- Noc2l (NOC2 like nucleolar associated transcriptional repressor): (TS28, RT-PCR) PMID:16322561
- Noc3l: (TS28, RT-PCR) PMID:11146508
- Noc4l: (TS28, RT-PCR) PMID:28012024
- Nod1: (TS23, RNA in situ) PMID:10329646
- Nol12: (TS28, northern) PMID:16430885
- Nol6: (TS28, western) PMID:11895476
- Nop10: (TS28, knock-in reporter) PMID:24194600
- Nop56: (TS24, RNA in situ) PMID:15226823
- Nos1: (TS22, RNA in situ) PMID:14681479; (TS28, RT-PCR)
- Nos2: (TS28, RT-PCR)
- Nos3: (TS28, RT-PCR)
- Notch1: (TS19, RT-PCR) PMID:12244553; (TS17, RNA in situ) PMID:17685488; 23 more
- Notch2: (TS28, RT-PCR) PMID:12244553; (TS28, RT-PCR) PMID:8440332; 21 more
- Notch3: (TS28, RT-PCR); (TS28, RT-PCR) PMID:12244553; 12 more
- Notch4 (notch 4): (TS22, RNA in situ) PMID:12244553; (TS21, RT-PCR) PMID:12244553; 9 more
- Npc1: (TS28, northern) PMID:9211850; (TS28, RNA in situ) PMID:10936208
- Npepps: (TS22, RNA in situ) PMID:14681479
- Nphp1: (TS28, RT-PCR) PMID:10739664
- Nphs2: (TS23, RNA in situ) PMID:21267068
- Npm1: (TS22, western) PMID:19865483; (TS23, western) PMID:19865483; 2 more
- Npm3 (nucleoplasmin 3): (TS28, northern) PMID:9177783
- Npnt: (TS22, RT-PCR) PMID:28345658; (TS21, immunohistochemistry) PMID:11470831; 1 more
- Nprl2: (TS20, RT-PCR) PMID:26166573
- Nprl3: (TS28, northern) PMID:8838797
- Npy1r: (TS28, northern) PMID:8530415
- Nqo1: (TS20, northern) PMID:7704040; (TS26, northern) PMID:7704040; 1 more
- Nr0b1 (nuclear receptor subfamily 0, group B, member 1): (TS22, RNA in situ) PMID:14681479
- Nr0b2: (TS28, RT-PCR) PMID:23747249
- Nr1d1: (TS28, knock-in reporter) PMID:24194600; (TS28, RT-PCR) PMID:20352049
- Nr1d2: (TS28, northern) PMID:9620453; (TS28, northern) PMID:7838156; 1 more
- Nr1h3 (nuclear receptor subfamily 1, group H, member 3): (TS28, knock-in reporter) PMID:24194600
- Nr1h4: (TS28, RT-PCR) PMID:23747249
- Nr1i2: (TS24, RT-PCR) PMID:22496360; (TS20, RT-PCR) PMID:22496360; 4 more
- Nr1i3: (TS25, RT-PCR) PMID:16971476; (TS21, RT-PCR) PMID:16971476
- Nr2c1: (TS22, RNA in situ) PMID:8626614; (TS24, RNA in situ) PMID:8626614
- Nr2c2: (TS28, RT-PCR)
- Nr2f1: (TS20, RNA in situ) PMID:7708064
- Nr2f2: (TS22, RNA in situ) PMID:14681479; (TS20, RNA in situ) PMID:7708064; 2 more
- Nr2f6: (TS22, RNA in situ) PMID:14681479
- Nr3c1: (TS28, western) PMID:9843504; (TS26, western) PMID:21824517; 6 more
- Nr4a1: (TS28, northern) PMID:1491694; (TS28, RT-PCR) PMID:29536159
- Nr4a3: (TS28, northern) PMID:10701778
- Nr5a2: (TS21, RNA in situ) PMID:12972592; (TS22, RNA in situ) PMID:10559496; 6 more
- Nr6a1: (TS28, knock-in reporter) PMID:19164181; (TS24, RNA in situ) PMID:15226823; 1 more
- Nrarp: (TS28, northern) PMID:11783997
- Nras: (TS27, RT-PCR) PMID:28117393; (TS21, RT-PCR) PMID:28117393; 5 more
- Nrbp2: (TS22, RNA in situ) PMID:18619852
- Nrdc: (TS24, RNA in situ) PMID:9479496; (TS28, RT-PCR) PMID:21574244; 1 more
- Nrg1 (neuregulin 1): (TS22, RNA in situ) PMID:8095334
- Nrgn: (TS28, RT-PCR) PMID:20693275
- Nrgnos: (TS28, RT-PCR) PMID:20693275
- Nrip1: (TS24, RT-PCR) PMID:19737349; (TS22, RT-PCR) PMID:19737349; 7 more
- Nrm: (TS28, immunohistochemistry) PMID:28600179; (TS26, western) PMID:28600179
- Nrn1: (TS20, northern) PMID:16081067; (TS22, northern) PMID:16081067; 4 more
- Nrn1l: (TS28, RT-PCR) PMID:18265009
- Nron: (TS28, northern) PMID:16141075
- Nrtn: (TS21, RNA in situ) PMID:9448325
- Nsd2: (TS21, RNA in situ) PMID:9618163; (TS17, RNA in situ) PMID:9618163; 1 more
- Nsd3: (TS28, knock-in reporter) PMID:24194600
- Nsdhl: (TS28, western) PMID:19631568; (TS28, northern) PMID:10369263; 5 more
- Nsf: (TS27, western) PMID:37113766
- Nsmce3: (TS28, northern) PMID:11782285; (TS28, northern) PMID:14593116; 1 more
- Nsmf: (TS28, northern) PMID:15018815
- Nsun2: (TS17, RNA in situ) PMID:23816522
- Nsun3: (TS17, RNA in situ) PMID:23816522
- Nsun4: (TS17, RNA in situ) PMID:23816522
- Nsun5: (TS17, RNA in situ) PMID:23816522
- Nt5c3: (TS22, RNA in situ) PMID:14681479; (TS21, RNA in situ) PMID:11180800; 3 more
- Nt5dc3: (TS28, western) PMID:15827139
- Nt5e: (TS28, RT-PCR)
- Ntan1: (TS28, RT-PCR)
- Ntaq1: (TS28, knock-in reporter) PMID:24194600
- Ntf3: (TS20, knock-in reporter) PMID:20387078
- Ntm: (TS22, RNA in situ) PMID:14681479
- Ntn4: (TS28, northern) PMID:10940631
- Ntrk1 (neurotrophic tyrosine kinase, receptor, type 1): (TS19, RT-PCR) PMID:18087045
- Ntrk3 (neurotrophic tyrosine kinase, receptor, type 3): (TS22, RNA in situ) PMID:14681479
- Nub1: (TS28, knock-in reporter) PMID:24194600
- Nubp1: (TS28, northern) PMID:10486206
- Nubp2: (TS28, northern) PMID:10486206
- Nucks1: (TS28, western) PMID:11298763
- Nudc: (TS22, RNA in situ) PMID:14681479
- Nudt14: (TS28, knock-in reporter) PMID:24194600
- Nudt16: (TS28, western) PMID:21070968; (TS28, northern) PMID:21070968
- Nudt19: (TS28, knock-in reporter) PMID:24194600
- Nudt21: (TS22, RNA in situ) PMID:14681479
- Nudt5: (TS22, RNA in situ) PMID:14681479
- Nudt9: (TS22, RNA in situ) PMID:14681479
- Nuf2: (TS22, RNA in situ) PMID:14681479
- Numbl: (TS28, northern) PMID:9169836
- Nup210 (nucleoporin 210): (TS22, immunohistochemistry) PMID:14697343; (TS28, western) PMID:14697343; 1 more
- Nup43: (TS23, RNA in situ) PMID:21267068
- Nup50: (TS28, western) PMID:10891500
- Nup62: (TS28, knock-in reporter) PMID:24194600
- Nupr1: (TS24, northern) PMID:16374777; (TS28, northern) PMID:16374777; 1 more
- Nusap1: (TS21, RNA in situ) PMID:20807801; (TS28, RT-PCR) PMID:20807801; 1 more
- Nutf2: (TS23, RNA in situ) PMID:21267068
- Nwd1: (TS28, western) PMID:30004576
- Nxf1: (TS28, RT-PCR) PMID:23675524
- Nxf2: (TS28, RT-PCR) PMID:11566096
- Nxf7: (TS28, RT-PCR) PMID:11566096
- Nxn: (TS28, northern) PMID:9119370; (TS28, knock-in reporter) PMID:24194600
- Nxpe2: (TS23, RNA in situ) PMID:21267068
- Oas1d: (TS27, RT-PCR) PMID:17567914
- Oas1g: (TS28, western) PMID:7930758; (TS28, RT-PCR) PMID:7930758
- Oat: (TS22, RNA in situ) PMID:14681479
- Oaz1: (TS28, RT-PCR)
- Ociad1: (TS19, immunohistochemistry) PMID:12889067
- Ocln: (TS22, RNA in situ) PMID:14681479; (TS28, RT-PCR)
- Ocrl: (TS28, western) PMID:9593760; (TS28, northern) PMID:9593760
- Odc1: (TS28, knock-in reporter) PMID:24194600; (TS22, RNA in situ) PMID:14681479
- Odf2: (TS28, RT-PCR) PMID:17078042
- Oga: (TS23, RT-PCR) PMID:33610549; (TS23, western) PMID:33610549
- Ogdh: (TS26, western) PMID:28188211; (TS22, RNA in situ) PMID:14681479; 3 more
- Ogn: (TS28, knock-in reporter) PMID:24194600
- Ogt (O-linked N-acetylglucosamine (GlcNAc) transferase (UDP-N-acetylglucosamine:polypeptide-N-acetylglucosaminyl transferase)): (TS23, RT-PCR) PMID:33610549; (TS24, western) PMID:37813816; 3 more
- Oip5os1: (TS28, RT-PCR) PMID:29887379
- Oit3: (TS28, northern) PMID:9032278
- Olr1: (TS28, RT-PCR) PMID:18474940
- Onecut1: (TS17, RNA in situ) PMID:9441665; (TS21, RT-PCR) PMID:11934848; 19 more
- Onecut2 (one cut domain, family member 2): (TS23, RT-PCR) PMID:23472758; (TS25, RT-PCR) PMID:23472758; 1 more
- Opa1: (TS28, immunohistochemistry) PMID:15161824; (TS26, western) PMID:28188211; 1 more
- Opa3: (TS28, western) PMID:21613372; (TS28, RT-PCR) PMID:21613372
- Opn1sw: (TS28, RT-PCR)
- Oprk1: (TS28, RT-PCR)
- Oprl1: (TS28, RT-PCR)
- Optn (optineurin): (TS28, northern) PMID:15607428; (TS22, RNA in situ) PMID:17953485; 1 more
- Or52a5 (olfactory receptor family 52 subfamily A member 5): (TS22, RT-PCR) PMID:10512676
- Or52a5b: (TS22, RT-PCR) PMID:10512676
- Orc1: (TS28, RT-PCR) PMID:29967292; (TS25, western) PMID:29967292; 2 more
- Orc2: (TS28, RT-PCR) PMID:29967292; (TS28, northern) PMID:8808289; 1 more
- Orc5: (TS23, RNA in situ) PMID:21267068
- Orm1: (TS28, northern) PMID:7545679
- Os9: (TS22, RNA in situ) PMID:14681479
- Osbp: (TS28, RT-PCR) PMID:12215260
- Osbpl1a: (TS28, RT-PCR) PMID:12215260
- Osbpl3: (TS28, RT-PCR) PMID:12215260
- Osbpl5: (TS22, RT-PCR) PMID:12102730; (TS22, RT-PCR) PMID:20168089; 2 more
- Osbpl7: (TS28, RT-PCR) PMID:12215260
- Osbpl8 (oxysterol binding protein-like 8): (TS28, RT-PCR) PMID:12215260
- Osbpl9: (TS28, RT-PCR) PMID:12215260
- Osm: (TS24, RT-PCR) PMID:18617288; (TS25, RT-PCR) PMID:10205167; 10 more
- Osmr (oncostatin M receptor): (TS21, RT-PCR) PMID:12874218; (TS23, RT-PCR) PMID:12874218; 13 more
- Osr2: (TS28, RT-PCR) PMID:37573958
- Ostf1: (TS28, western) PMID:28936620; (TS28, knock-in reporter) PMID:28936620
- Ostm1: (TS28, northern) PMID:12627228; (TS20, RNA in situ) PMID:12627228; 1 more
- Otc: (TS26, RT-PCR) PMID:18478268; (TS23, immunohistochemistry) PMID:11204270; 3 more
- Otub1: (TS28, western) PMID:34793600
- Otud6b: (TS20, knock-in reporter) PMID:28343629
- Otulin: (TS28, western) PMID:27523608
- Otx1: (TS20, RT-PCR) PMID:12934017
- Otx2: (TS28, RT-PCR) PMID:15703187; (TS22, RNA in situ) PMID:14681479
- Oxct1: (TS23, RT-PCR) PMID:21088282; (TS25, RT-PCR) PMID:21088282; 3 more
- Oxr1: (TS28, RT-PCR) PMID:26668325
- P2ry1: (TS28, RT-PCR)
- P3h1: (TS28, RT-PCR) PMID:19652424; (TS28, northern) PMID:19652424
- P3h2: (TS28, RT-PCR) PMID:19652424; (TS28, northern) PMID:19652424
- P3h3 (prolyl 3-hydroxylase 3): (TS28, RT-PCR) PMID:19652424; (TS28, northern) PMID:19652424
- P3h4: (TS22, RNA in situ) PMID:14681479
- P4ha1: (TS27, RT-PCR) PMID:41999892; (TS28, RT-PCR) PMID:41999892; 1 more
- P4ha2: (TS27, RT-PCR) PMID:41999892; (TS28, RT-PCR) PMID:41999892
- P4ha3: (TS28, RT-PCR) PMID:41999892; (TS27, RT-PCR) PMID:41999892
- P4hb: (TS22, RNA in situ) PMID:14681479; (TS28, immunohistochemistry) PMID:30635284
- Pabpc1: (TS28, immunohistochemistry) PMID:30302808; (TS25, western) PMID:28653618; 5 more
- Pafah1b1: (TS22, RNA in situ) PMID:14681479; (TS28, western) PMID:29404402; 2 more
- Pafah1b2: (TS28, RT-PCR)
- Pafah1b3: (TS28, RT-PCR)
- Pah: (TS28, RT-PCR) PMID:18478268; (TS22, RNA in situ) PMID:14681479
- Pak1ip1: (TS21, RNA in situ) PMID:23935987
- Pak3: (TS24, RNA in situ) PMID:15226823
- Pak6: (TS28, northern) PMID:14517284
- Pald1: (TS22, knock-in reporter) PMID:22354871
- Palld: (TS28, RT-PCR) PMID:18924229
- Palm: (TS23, RNA in situ) PMID:21267068
- Pam16: (TS20, immunohistochemistry) PMID:12704206; (TS23, immunohistochemistry) PMID:12704206; 3 more
- Pank1: (TS22, RNA in situ) PMID:14681479
- Pank4: (TS22, RNA in situ) PMID:14681479
- Panx1: (TS28, RT-PCR) PMID:31202927
- Panx2 (pannexin 2): (TS28, RT-PCR) PMID:31202927
- Panx3: (TS28, RT-PCR) PMID:31202927
- Paox: (TS28, RT-PCR) PMID:12660232
- Papola: (TS22, RNA in situ) PMID:14681479
- Pappa: (TS28, RT-PCR) PMID:21586553; (TS27, RT-PCR) PMID:14973274
- Paqr7: (TS28, knock-in reporter) PMID:24194600; (TS28, RT-PCR) PMID:21574244; 1 more
- Pard3: (TS28, knock-in reporter) PMID:24194600
- Pard6a: (TS28, RT-PCR) PMID:15537664
- Parp1: (TS25, immunohistochemistry) PMID:33006225; (TS21, western) PMID:31519886; 1 more
- Parp16: (TS28, knock-in reporter) PMID:24194600
- Parp2: (TS28, northern) PMID:10364231
- Parp8: (TS23, RNA in situ) PMID:21267068
- Parva: (TS28, northern) PMID:11171322
- Parvb (parvin, beta): (TS22, RNA in situ) PMID:14681479
- Parvg: (TS23, RNA in situ) PMID:21267068; (TS22, RNA in situ) PMID:14681479
- Pask: (TS26, northern) PMID:11688972; (TS28, northern) PMID:11688972; 1 more
- Patz1: (TS25, RNA in situ) PMID:22886576; (TS21, northern) PMID:10669750
- Pax5: (TS23, RT-PCR) PMID:8001125; (TS24, RT-PCR) PMID:9133423
- Pax6: (TS28, RT-PCR) PMID:15703187
- Pax8 (paired box 8): (TS27, nuclease S1) PMID:9205117; (TS27, RNase protection) PMID:9205117
- Paxbp1: (TS28, RT-PCR) PMID:12466854; (TS22, RNA in situ) PMID:12466854
- Pbk: (TS24, RNA in situ) PMID:15226823; (TS22, RNA in situ) PMID:14681479; 1 more
- Pbld1: (TS28, RT-PCR) PMID:21441919
- Pbx1: (TS22, western) PMID:11468159; (TS23, RT-PCR) PMID:19767769; 4 more
- Pbx2: (TS28, RT-PCR) PMID:11335119
- Pbx3: (TS28, RT-PCR) PMID:11335119; (TS22, western) PMID:11468159
- Pcbp2: (TS28, RT-PCR) PMID:12951055; (TS28, RNA in situ) PMID:12951055
- Pcbp3: (TS28, RT-PCR) PMID:12466854; (TS22, RNA in situ) PMID:14681479
- Pcca: (TS22, RNA in situ) PMID:14681479; (TS28, RT-PCR) PMID:30733279
- Pcdh1: (TS28, RT-PCR) PMID:18729229; (TS23, RNA in situ) PMID:18729229
- Pcdh18: (TS28, northern) PMID:11716507
- Pcdha: (TS22, RNA in situ) PMID:14681479; (TS25, RT-PCR) PMID:19956686
- Pcdhb15: (TS25, RT-PCR) PMID:19956686
- Pcdhb22: (TS28, western) PMID:18279309
- Pcdhb6: (TS25, RT-PCR) PMID:19956686
- Pcdhb8: (TS25, RT-PCR) PMID:19956686
- Pcdhg: (TS25, RT-PCR) PMID:19956686
- Pcdhga12: (TS25, RT-PCR) PMID:19956686
- Pcdhga2: (TS25, RT-PCR) PMID:19956686
- Pcdhga6: (TS25, RT-PCR) PMID:19956686
- Pcdhga9: (TS23, RNA in situ) PMID:21267068
- Pcgf1: (TS28, knock-in reporter) PMID:24194600; (TS28, northern) PMID:11287196
- Pcgf6: (TS28, western) PMID:12167161
- Pck1: (TS22, RT-PCR) PMID:18617288; (TS23, RT-PCR) PMID:16288022; 17 more
- Pck2: (TS22, RNA in situ) PMID:14681479; (TS25, RT-PCR) PMID:27215380
- Pcna: (TS28, western) PMID:21690373; (TS28, western) PMID:29967292; 46 more
- Pcnt: (TS28, RT-PCR) PMID:8124707; (TS28, RT-PCR) PMID:12466854; 4 more
- Pcnx3: (TS28, knock-in reporter) PMID:24194600
- Pcp4: (TS28, RT-PCR) PMID:12466854
- Pcsk1n: (TS18, immunohistochemistry) PMID:15018810
- Pcsk5: (TS28, RNA in situ) PMID:21518694; (TS28, RNA in situ) PMID:16354705; 4 more
- Pcsk6: (TS28, RT-PCR) PMID:18664504
- Pcsk7: (TS28, RT-PCR) PMID:18664504
- Pcsk9: (TS28, RNA in situ) PMID:12552133; (TS23, RNA in situ) PMID:12552133; 3 more
- Pctp: (TS25, RNase protection) PMID:8645232; (TS28, RNase protection) PMID:8645232; 2 more
- Pcx: (TS28, knock-in reporter) PMID:24194600; (TS22, RNA in situ) PMID:14681479; 2 more
- Pcyox1: (TS22, RNA in situ) PMID:14681479
- Pcyt1a: (TS18, RT-PCR) PMID:34702858; (TS19, RNA in situ) PMID:15798219; 10 more
- Pcyt1b: (TS28, RT-PCR) PMID:12842190; (TS28, northern) PMID:12842190; 2 more
- Pcyt2: (TS25, RT-PCR) PMID:34702858; (TS18, RT-PCR) PMID:34702858; 6 more
- Pdcd10: (TS22, RNA in situ) PMID:16455310
- Pde11a: (TS23, immunohistochemistry) PMID:33127481; (TS22, immunohistochemistry) PMID:33127481; 2 more
- Pde1a: (TS22, RNA in situ) PMID:14681479
- Pde1b: (TS28, RT-PCR)
- Pde2a: (TS22, RNA in situ) PMID:14681479
- Pde3a (phosphodiesterase 3A, cGMP inhibited): (TS22, RNA in situ) PMID:14681479; (TS23, RNA in situ) PMID:21267068
- Pde3b: (TS28, knock-in reporter) PMID:24194600; (TS22, RNA in situ) PMID:14681479
- Pde4d: (TS26, RT-PCR) PMID:24220334; (TS23, RNA in situ) PMID:24220334; 3 more
- Pde4dip: (TS28, knock-in reporter) PMID:24194600
- Pde5a: (TS23, RNA in situ) PMID:21267068; (TS22, RNA in situ) PMID:14681479
- Pde7a: (TS22, RNA in situ) PMID:14681479
- Pde7b: (TS28, northern) PMID:10872825
- Pde8a: (TS28, knock-in reporter) PMID:24194600; (TS22, RNA in situ) PMID:14681479; 1 more
- Pde9a: (TS28, RT-PCR) PMID:12466854
- Pdgfa: (TS28, knock-in reporter) PMID:25166724; (TS20, western) PMID:23529017; 12 more
- Pdgfb: (TS20, western) PMID:23529017; (TS28, western) PMID:23529017; 5 more
- Pdgfc: (TS28, northern) PMID:11744381; (TS20, western) PMID:23529017; 6 more
- Pdgfra: (TS25, western) PMID:23529017; (TS24, western) PMID:23529017; 12 more
- Pdgfrb: (TS28, western) PMID:23529017; (TS21, western) PMID:23529017; 8 more
- Pdha1 (pyruvate dehydrogenase E1 alpha 1): (TS22, RNA in situ) PMID:14681479; (TS25, RT-PCR) PMID:27215380; 1 more
- Pdhb: (TS25, RT-PCR) PMID:27215380; (TS22, RNA in situ) PMID:14681479
- Pdhx: (TS28, northern) PMID:10568747
- Pdia3: (TS28, RT-PCR) PMID:25405762; (TS28, RT-PCR)
- Pdia6 (protein disulfide isomerase associated 6): (TS28, western) PMID:16847323
- Pdk1: (TS22, RNA in situ) PMID:14681479; (TS28, RT-PCR) PMID:31202927; 1 more
- Pdk2: (TS25, RT-PCR) PMID:27215380
- Pdk3: (TS22, RNA in situ) PMID:14681479; (TS25, RT-PCR) PMID:27215380
- Pdk4: (TS28, RT-PCR) PMID:22154759; (TS22, RT-PCR) PMID:22154759; 3 more
- Pdlim1: (TS28, RT-PCR) PMID:11596114
- Pdp2: (TS25, RT-PCR) PMID:27215380
- Pdpk1: (TS28, northern) PMID:10075713; (TS20, RT-PCR) PMID:20376577; 2 more
- Pdpr (pyruvate dehydrogenase phosphatase regulatory subunit): (TS25, RT-PCR) PMID:27215380
- Pds5a: (TS22, RNA in situ) PMID:14681479
- Pds5b: (TS28, RT-PCR) PMID:17652350
- Pdx1: (TS28, RT-PCR); (TS25, RT-PCR) PMID:12702762; 1 more
- Pdxk: (TS28, RT-PCR) PMID:12466854; (TS22, RNA in situ) PMID:14681479
- Pdzd8: (TS28, knock-in reporter) PMID:24194600
- Pdzk1: (TS27, RT-PCR) PMID:17567914; (TS28, RT-PCR) PMID:12652657
- Pdzk1ip1: (TS20, RNA in situ) PMID:21571218
- Pecam1: (TS28, RT-PCR) PMID:9915575; (TS27, western) PMID:9915575; 18 more
- Pecr: (TS22, RNA in situ) PMID:14681479
- Peg10: (TS28, RT-PCR) PMID:15716091; (TS22, RT-PCR) PMID:15716091; 1 more
- Peg12: (TS23, RNA in situ) PMID:21267068
- Peg3: (TS19, RNA in situ) PMID:20059953; (TS19, RNA in situ) PMID:24146773; 5 more
- Peli2: (TS28, northern) PMID:12370331
- Pelo: (TS28, western) PMID:30707697
- Pemt: (TS28, RT-PCR) PMID:34702858; (TS28, RT-PCR) PMID:15798219; 5 more
- Penk: (TS28, knock-in reporter) PMID:24194600
- Pepd: (TS23, RNA in situ) PMID:21267068; (TS28, RT-PCR)
- Per1: (TS28, RT-PCR) PMID:35149920; (TS28, RT-PCR) PMID:20352049
- Per2: (TS26, RT-PCR) PMID:20352049; (TS28, RT-PCR) PMID:20352049; 1 more
- Pes1: (TS19, RNA in situ) PMID:11112348; (TS28, northern) PMID:11112348
- Pex13: (TS24, western) PMID:25982384
- Pex14: (TS22, RNA in situ) PMID:14681479
- Pex5: (TS22, northern) PMID:17075904; (TS22, western) PMID:14586000; 3 more
- Pex6: (TS20, RT-PCR) PMID:17937387; (TS27, RT-PCR) PMID:17937387; 1 more
- Pf4: (TS20, RNA in situ) PMID:11369593; (TS21, RT-PCR) PMID:19210546; 3 more
- Pfas: (TS22, RNA in situ) PMID:14681479; (TS23, RNA in situ) PMID:21267068
- Pfdn6: (TS28, knock-in reporter) PMID:24194600; (TS28, RT-PCR) PMID:15112104
- Pfkfb2: (TS22, RNA in situ) PMID:14681479
- Pfkl: (TS22, RNA in situ) PMID:12466854; (TS22, RNA in situ) PMID:14681479; 3 more
- Pfkm: (TS28, northern) PMID:15020257; (TS22, RNA in situ) PMID:17626619
- Pfkp: (TS22, RNA in situ) PMID:17626619
- Pfn1: (TS28, western) PMID:11274401; (TS28, northern) PMID:7720072
- Pfn2: (TS28, western) PMID:11274401
- Pfpl: (TS28, northern) PMID:10885754
- Pgam1: (TS22, RNA in situ) PMID:14681479; (TS22, RNA in situ) PMID:17626619
- Pgam2: (TS25, RT-PCR) PMID:27215380; (TS22, RNA in situ) PMID:14681479; 1 more
- Pgap2: (TS24, knock-in reporter) PMID:31232685
- Pgd: (TS22, RNA in situ) PMID:14681479; (TS23, RNA in situ) PMID:21267068
- Pgf: (TS28, RT-PCR) PMID:29925004; (TS28, RT-PCR) PMID:8903720
- Pgk1: (TS28, western) PMID:18228199; (TS25, RT-PCR) PMID:27215380; 4 more
- Pglyrp1: (TS23, RNA in situ) PMID:21267068; (TS22, RNA in situ) PMID:14681479
- Pglyrp3: (TS28, RT-PCR) PMID:15177568; (TS22, RNA in situ) PMID:14681479
- Pglyrp4: (TS28, RT-PCR) PMID:15177568
